# microtubule cytoskeleton

Organism: Homo sapiens
Source: Harmonizome dataset COMPARTMENTS Experimental Protein Localization Evidence Scores
Set type: cellular component
Association: protein-cellular component associations by integrating evidence from experimental studies
Measurement: association by data aggregation

The part of the cytoskeleton (the internal framework of a cell) composed of microtubules and associated proteins. (Gene Ontology, GO_0015630)

Genes (494):
DTNBP1, PCNT, CDK5RAP2, MKKS, PCYT2, CCDC40, HAS3, RHBDD3, SHMT2, KIFAP3, TACC3, ZDHHC18, DCXR, TTI2, SLC24A1, FTH1, PSMD12, KIAA1671, MED24, SYNJ2, NME8, NUDT6, TEKT2, PCM1, INPP4B,
WDR37, ZNF592, MAP4, NCAPH, IFT20, CEP170, TERB2, TOP6BL, EPS15L1, SMU1, CDC42EP4, TIPARP, COL11A1, ZNF347, SPIB, SKA1, TSPAN33, EFNB1, SRPX2, SEPTIN12, SUGCT, RPL22L1, KARS1, ZNF766, NAP1L1,
NECTIN3, NUTF2, ADAMTS20, AVEN, MAP7D3, AKT1, MAP7D1, IRAK4, KEAP1, PEAR1, MICALL1, MEGF6, DYNC1H1, PACS1, CASP8, MAPRE1, MCM2, DYNC2I1, MDH1, NUAK1, DHX57, PRICKLE3, THAP6, ANKRD24, N4BP1,
N4BP2, PRMT9, TMTC3, COBL, RPAP3, ADCK2, ATP11B, TTC39A, TMT1B, TMEM25, ACVR1C, WDR83, CROCC, SMAD4, PLK4, STC1, TTLL9, SAXO6, WDR90, SHCBP1, PKN2, CA11, RAB23, CEP97, UQCC6,
TUB, ENSA, KIF2B, LGI2, QRSL1, CAMSAP2, CDK16, YIF1A, TMEM200C, ENGASE, RAPGEFL1, HIPK1, LARP6, LONRF1, NUDCD2, NUDT17, TDRKH, TACC1, ATF4, DRAM2, APEX1, CLEC11A, RPP30, DENND5B, CEP152,
CEP20, ZNF44, CDC45, CDC42, APOA4, SLC16A3, MED12, LDLRAP1, SNAP29, KATNA1, KNSTRN, LIPT2, ANKRD10, SUSD1, HAUS7, HAUS2, TNFAIP3, CYLD, FAM184A, FLII, OFD1, ARHGAP39, MED20, COP1, TMEM115,
SLC35A5, MINDY1, DLK1, MCM3, CRYBG1, TOR1AIP1, CCDC66, TBC1D9, FRMD4B, TAF1A, CSK, DPY19L3, BRMS1, ID2, ID3, OSGEP, CYB5B, MTMR11, GINS4, SOCS6, DNAL4, DNAL1, GPR132, PNPLA7, C21orf91,
CYB5D2, AATF, CEP164, DUSP6, HEY1, UNC5CL, SEPTIN10, AK5, TUBGCP4, TUBGCP5, HPS4, SPTAN1, NIN, MYO5A, PAN3, TSEN2, BUD31, XKR4, ASRGL1, KIF5B, ATG5, TRIM38, DECR2, F11R, SLC1A4,
ATRIP, EDRF1, C9orf40, ZNF76, CAPRIN2, SEPTIN7, DNAJC8, DNAJC5, MTCL3, FRMD5, DPF2, VPS45, ZRANB3, NCAN, SNORA25, TXLNA, FEZ1, ATP6AP1, AKAP9, AKAP7, RENBP, RELL1, NFE2L2, BCAR3, AACS,
CCDC117, MYCBP, NDRG1, NDRG2, CLNS1A, TIMM17B, NTRK3, SYNJ1, CDC7, GAS6, IDO1, HOXC8, POLR2C, MTMR4, SCYL3, STXBP1, PRKCI, CGREF1, PLEKHA4, BLTP1, JAZF1, RAB11FIP5, RAB11FIP3, EIPR1, IFT22,
DYNC2I2, EIF4A2, GIGYF1, AUNIP, CCDC15, ZNF280D, RAB15, RHOBTB1, AGA, BBLN, PODXL, ZFAND1, IGF2, HSCB, P2RY11, SFR1, DDHD2, OGT, TMEM138, CLDND1, RIC8B, PHF8, WWC2, CHMP1A, ENTPD1,
MAPK1, MAPK3, TYSND1, ZFP90, OBSL1, WAPL, CEMIP, KLK10, MRPL18, TWSG1, DST, ZNF81, TRPC4AP, KIAA0753, NIT2, USF3, DIAPH3, PRSS8, COL21A1, TCTN3, UBQLN4, DAPK1, CEP350, VANGL1, ANKAR,
ZNF701, SMAD7, TCEA2, CUEDC1, OTUD7B, DGCR8, ZSCAN12, CEP192, MBP, SLAIN2, CPA4, CLMB, SRA1, KXD1, POLR3F, POLR3E, POLR3H, OAZ1, HOOK3, ADNP, ZNF112, RSRC2, ARHGAP40, NUP107, CDC42EP2,
XRCC4, GPR142, ZNF415, GLIPR2, HEMK2, TSPAN12, TRAPPC14, MEAF6, MPHOSPH9, DYNC1I2, PGLS, PRKAR2B, GSDMC, DLGAP5, CHMP5, BBOF1, PSMB7, PSMB4, SNAP91, SORBS1, FKBP11, CCP110, NGLY1, IFT43, CAPS2,
B4GALNT4, KIFC1, TNKS2, LRRC7, TNFRSF12A, FAM91A1, ARL6, AAAS, DCTN2, ZNF274, MAP7, MAPKAPK2, TSPYL2, ZNF519, INPP1, IGBP1, ANAPC7, CHPF, DENND10, TRIM2, CEP128, PLCD1, BLOC1S6, SLC38A6, CISH,
FRYL, FANCL, TRAPPC8, PMS2, MAP4K3, PXK, GIT2, PDE8B, TET1, ACADS, EYA4, EYA2, IGFN1, TRAF3, ELL2, DHRS1, HPF1, LAS1L, ZNF397, PGM3, KCTD4, PXN, MMP15, SCLT1, RIOK3,
GNB5, BPTF, ZNF408, DCAF13, HMMR, PRC1, TLN1, IQCB1, ZNF263, VLDLR, MAP2K5, DEMA1, GYS1, RETREG2, ATG4A, TMC3, UXT, DNAJA1, RAPH1, DGLUCY, ZC4H2, HARBI1, CFAP54, EMC3, EXOC1,
EXOC6, CENPE, CENPU, ANKRD45, MRRF, RBM39, SPAG1, TMEM132C, ARHGEF28, UBASH3B, CEP57, ASAP1, CPE, TRDMT1, ACVR2B, PPP2R1B, TMEM186, FNIP2, PSMA3, RPIA, PCIF1, PACRGL, PPDPF, ZNF654, NHERF1,
MPZL1, ESAM, SRRM3, ARHGAP29, DYNC1LI1, GTF2F2, ALPK1, CNTROB, TFAP2A, GP1BA, CCDC57, TTBK2, NEK8, AURKA, C1RL, TBCA, MFN1, PSMA1, ENKD1, AGPAT2, UBR4, AHSA2P, KIF18A, RNF141, POLR1F,
INPP5B, VPS37A, ADAM23, SYTL4, SYTL5, SQLE, ERP29, PAFAH1B1, NAE1, USP37, KIF26B, ZC3H8, APOL6, NCAPG, TRPM2, CD82, ARL6IP6, PDGFA, PMS1
